Organism: Homo sapiens
Source: Harmonizome dataset PFOCR Pathway Figure Associations 2023
Set type: pathway

Genes (9):
- APAF1 (apoptotic peptidase activating factor 1)
- BAX (BCL2 associated X, apoptosis regulator)
- BID (BH3 interacting domain death agonist)
- C3 (complement C3)
- C9 (complement C9)
- CASP3 (caspase 3)
- CASP8 (caspase 8)
- CASP9 (caspase 9)
- XIAP (X-linked inhibitor of apoptosis)

Gene list: PMC1570177__F1
Mathematical Modeling Identifies Inhibitors of Apoptosis as Mediators of Positive Feedback and Bistability (Pathway Figure Optical Character Recognition, )
Study: PMC1570177
Link: https://pfocr.wikipathways.org/figures/PMC1570177__F1.html
